negative regulation of neuron projection development
Homo sapiens, miEAA, miRPathDB GO Biological process mature

microRNAs (7):
- hsa-miR-128-1-5p
- hsa-miR-128-2-5p
- hsa-miR-145-5p
- hsa-miR-200c-3p
- hsa-miR-218-5p
- hsa-miR-223-3p
- hsa-miR-376c-3p
